Hydrogenophilus thermoluteolus: curated Gene Ontology annotations
Source: UniProt-GOA
Evidence codes: IDA direct assay; IGI genetic interaction; IPI physical interaction

sulfur oxidation (biological process, GO:0019417)
- soxA (L-cysteine S-thiosulfotransferase subunit SoxA): involved in, IDA PMID:17516047

electron transfer activity (molecular function, GO:0009055)
- soxA: enables, IDA PMID:17516047
- soxX (Cytochrome c domain-containing protein): enables, IGI with UniProtKB:Q08IS0 PMID:17516047

heme binding (molecular function, GO:0020037)
- soxA: enables, IDA PMID:17516047

iron ion binding (molecular function, GO:0005506)
- soxA: enables, IDA PMID:17516047

oxidoreductase activity (molecular function, GO:0016491)
- soxA: enables, IDA PMID:17516047
- soxX: enables, IGI with UniProtKB:Q08IS0 PMID:17516047

oxidoreductase activity, acting on a sulfur group of donors, cytochrome as acceptor (molecular function, GO:0016669)
- soxA: enables, IDA PMID:17516047

protein binding (molecular function, GO:0005515)
- soxA: enables, IPI with UniProtKB:Q08IR9 PMID:17516047
- soxX: enables, IPI with UniProtKB:Q08IS0 PMID:17516047

cytochrome complex (cellular component, GO:0070069)
- soxA: part of, IDA PMID:17516047

periplasmic space (cellular component, GO:0042597)
- soxA: located in, IDA PMID:17516047
